# prf1

Organism: Homo sapiens
Source: Harmonizome dataset GeneRIF Biological Term Annotations
Set type: biological term
Association: gene-biological term associations from literature-supported statements describing functions of genes
Measurement: association by literature curation

perforin 1 (pore forming protein). The protein encoded by this gene has structural and functional similarities to complement component 9 (C9). Like C9, this protein creates transmembrane tubules and is capable of lysing non-specifically a variety of target cells. This protein is one of the main cytolytic proteins of cytolytic granules, and it is known to be a key effector molecule for T-cell- and natural killer-cell-mediated cytolysis. Defects in this gene cause familial hemophagocytic lymphohistiocytosis type 2 (HPLH2), a rare and lethal autosomal recessive disorder of early childhood. Alternative splicing results in multiple transcript variants encoding the same protein. [provided by RefSeq, Jul 2008] (NCBI Entrez Gene Database, 5551)

Genes (10):
- GZMB (granzyme B)
- MIR150 (microRNA 150)
- XIAP (X-linked inhibitor of apoptosis)
- UNC13D (unc-13 homolog D)
- RAB27A (RAB27A, member RAS oncogene family)
- FCGR3A (Fc gamma receptor IIIa)
- MIR27A (microRNA 27a)
- PRF1 (perforin 1)
- STXBP2 (syntaxin binding protein 2)
- STX11 (syntaxin 11)
